# mitochondrial respiratory chain complex I biogenesis (GO:0097031)

Organism: Drosophila melanogaster
Source: FlyEnrichr library GO Biological Process 2018
Set type: genes annotated to a Gene Ontology biological process

Genes (14):
- sicily (severe impairment of CI with lengthened youth)
- ND-23 (NADH dehydrogenase (ubiquinone) 23 kDa subunit)
- CIA30 (Complex I intermediate-associated protein, 30 kDa)
- Nubpl (NUBP iron-sulfur cluster assembly factor, mitochondrial)
- ND-20 (NADH dehydrogenase (ubiquinone) 20 kDa subunit)
- CG17726 (uncharacterized protein)
- CG5569 (uncharacterized protein)
- bsf (bicoid stability factor)
- CG3270 (uncharacterized protein)
- ND-20L (NADH dehydrogenase (ubiquinone) 20 kDa subunit-like)
- ND-B12 (NADH dehydrogenase (ubiquinone) B12 subunit)
- ND-18 (NADH dehydrogenase (ubiquinone) 18 kDa subunit)
- l(2)37Bb (lethal (2) 37Bb)
- CG7382 (uncharacterized protein)
